Organism: Rattus norvegicus
Source: Alliance of Genome Resources disease annotations
Evidence codes: IEA electronic annotation

Associated genes (1):
- Ugt1a1 (UDP glucuronosyltransferase family 1 member A1): implicated via orthology, IEA based on UGT1A1 (Hsa)

Disease: Gilbert syndrome
A bilirubin metabolic disorder that involves elevated levels of unconjugated bilirubin as bilirubin is not being conjugated as a result of reduced glucuronyltransferase activity.
Identifier: DOID:2739
Synonyms: Arias type hyperbilirubinemia; constitutional hyperbilirubinemia; constitutional liver dysfunction; Familial Nonhemolytic Jaundice; Gilbert's Disease; Gilbert's Syndrome
Parent terms: is a bilirubin metabolic disorder; is a Hereditary Hyperbilirubinemia
